PD137281
Homo sapiens, Probes & Drugs

Targets (4):
- EGFR (epidermal growth factor receptor): covalent; biochemical pActivity 8.1; cellular pActivity 8.4
- ERBB2 (erb-b2 receptor tyrosine kinase 2): covalent; biochemical pActivity 7.72; cellular pActivity 7.72
- ERBB4 (erb-b2 receptor tyrosine kinase 4): covalent; biochemical pActivity 8.4; cellular pActivity 8.4
- JAK3 (Janus kinase 3): cellular pActivity 5.15
